somatopleure
Mus musculus, Alliance of Genome Resources curated wild-type expression

Identifier: EMAPA:16180
Parent terms: part of lateral plate mesoderm
Aspect: anatomical structure

Genes expressed here (39):
- Atoh8 (atonal bHLH transcription factor 8): (TS13, knock-in reporter) PMID:25578518
- Bmp7 (bone morphogenetic protein 7): (TS13, RNA in situ) PMID:7605753
- Ccnd2 (cyclin D2): (TS12, RNA in situ) PMID:9603423
- Ccnd3 (cyclin D3): (TS12, RNA in situ) PMID:9603423
- Cdh2 (cadherin 2): (TS13, immunohistochemistry) PMID:42281473
- Cdx4 (caudal type homeobox 4): (TS13, immunohistochemistry) PMID:7902125
- Crabp1 (cellular retinoic acid binding protein I): (TS13, RNA in situ) PMID:1333403
- Crabp2 (cellular retinoic acid binding protein II): (TS13, RNA in situ) PMID:1333403
- Ctnnb1 (catenin beta 1): (TS13, immunohistochemistry) PMID:42281473
- Cxcr4 (C-X-C motif chemokine receptor 4): (TS13, RNA in situ) PMID:10479460
- Dppa3 (developmental pluripotency-associated 3): (TS13, immunohistochemistry) PMID:22019303
- Fgf10 (fibroblast growth factor 10): (TS13, RNA in situ) PMID:42281473
- Foxf1 (forkhead box F1): (TS13, RNA in situ) PMID:15196959; (TS13, RNA in situ) PMID:9486531; 1 more
- Fut4 (fucosyltransferase 4): (TS13, immunohistochemistry) PMID:6113181
- Gcnt2 (glucosaminyl (N-acetyl) transferase 2): (TS12, immunohistochemistry) PMID:1964408
- Gli2 (GLI-Kruppel family member GLI2): (TS13, RNA in situ) PMID:8150204
- Gli3 (GLI-Kruppel family member GLI3): (TS13, RNA in situ) PMID:8150204
- Hand2 (heart and neural crest derivatives expressed 2): (TS13, RNA in situ) PMID:8533092
- Hhex (hematopoietically expressed homeobox): (TS13, RNA in situ) PMID:9389666
- Hoxd1 (homeobox D1): (TS13, RNA in situ) PMID:11731253
- Hoxd9 (homeobox D9): (TS13, RNA in situ) PMID:2569970
- Igf2 (insulin-like growth factor 2): (TS12, RNA in situ) PMID:1964408
- Irx3 (Iroquois related homeobox 3): (TS12, RNA in situ) PMID:11124112
- Kdr (kinase insert domain protein receptor): (TS13, RNA in situ) PMID:9486531
- Lhx1 (LIM homeobox protein 1): (TS13, knock-in reporter) PMID:10864462
- Lix1 (limb and CNS expressed 1): (TS13, RNA in situ) PMID:12638132
- Lmo2 (LIM domain only 2): (TS12, RNA in situ) PMID:10631184
- Mtf2 (metal response element binding transcription factor 2): (TS13, RNA in situ) PMID:17266133
- Nodal (nodal growth differentiation factor): (TS12, RNA in situ) PMID:8610013; (TS12, knock-in reporter) PMID:8610012; 1 more
- Osr1 (odd-skipped related transcription factor 1): (TS12, RNA in situ) PMID:15196959
- Phlda2 (pleckstrin homology like domain, family A, member 2): (TS12, RNA in situ) PMID:12141432
- Pitx1 (paired-like homeodomain transcription factor 1): (TS13, RNA in situ) PMID:9226452
- Pitx2 (paired-like homeodomain transcription factor 2): (TS13, knock-in reporter) PMID:17166778
- Prkcz (protein kinase C, zeta): (TS13, immunohistochemistry) PMID:42281473
- Prrx2 (paired related homeobox 2): (TS13, RNA in situ) PMID:1680375
- Stra6 (stimulated by retinoic acid gene 6): (TS13, RNA in situ) PMID:9203140
- Tbx5 (T-box 5): (TS13, RNA in situ) PMID:42281473
- Tgfb2 (transforming growth factor, beta 2): (TS12, RNA in situ) PMID:7687212
- Twist1 (twist basic helix-loop-helix transcription factor 1): (TS13, RNA in situ) PMID:8573722; (TS12, RNA in situ) PMID:8573722; 3 more
